fk506 binding
Homo sapiens, Harmonizome dataset GO Molecular Function Annotations 2015

Interacting selectively and non-covalently with the 23-membered macrolide lactone FK506. (Gene Ontology, GO_0005528)

Link: http://amigo.geneontology.org/amigo/term/GO:0005528
Set type: molecular function

Genes (16):
- FKBP10 (FKBP prolyl isomerase 10)
- FKBP11 (FKBP prolyl isomerase 11)
- FKBP14 (FKBP prolyl isomerase 14)
- FKBP1A (FKBP prolyl isomerase 1A)
- FKBP1B (FKBP prolyl isomerase 1B)
- FKBP2 (FKBP prolyl isomerase 2)
- FKBP3 (FKBP prolyl isomerase 3)
- FKBP4 (FKBP prolyl isomerase 4)
- FKBP5 (FKBP prolyl isomerase 5)
- FKBP6 (FKBP prolyl isomerase family member 6 (inactive))
- FKBP7 (FKBP prolyl isomerase 7)
- FKBP8 (FKBP prolyl isomerase 8)
- FKBP9 (FKBP prolyl isomerase 9)
- FKBPL (FKBP prolyl isomerase like)
- NFATC1 (nuclear factor of activated T cells 1)
- TTC9B (tetratricopeptide repeat domain 9B)
